# abnormal erythrocyte cell number

Organism: Mus musculus (genes given as human orthologs)
Source: Harmonizome dataset MPO Gene-Phenotype Associations
Set type: phenotype
Association: gene-phenotype associations from phenotyping studies of knockout mice
Measurement: association by various assays depending on phenotype

altered number of the cells that transport oxygen, red blood cells, per unit (Mammalian Phenotype Ontology, MP_0001586)

Genes (190):
AGO2, AGTR1, ANK1, APEX2, ARID4A, ATP11C, ATP8A1, B4GALT1, BCL6B, BMP4, BNIP3L, BTK, BUB1B, CASP8, CBX7, CCBE1, CD33, CD59, CDK6, CIAPIN1, CLEC10A, CLK1, COL4A1, COL4A2, COL4A5,
CTNNA2, DAP, DCC, DIDO1, DNASE2, E2F4, EGLN1, EP400, EPAS1, EPB42, EPO, EPOR, ERCC2, ESR2, EXOC6, FAHD2B, FAM53B, FBXL3, FBXO7, FBXW7, FECH, FERMT3, FES, FGFRL1, FOXO3,
FOXP3, G6PD, GATA1, GFI1B, GIMAP1-GIMAP5, GPI, GSTA3, HEPH, HGF, HK1, HMGB3, HMGN5, HMOX1, HOXB4, HPRT1, HYAL2, ID1, IKZF1, IL10, IL2, IREB2, ITGA2B, ITGB3, JAK1, JAK2,
JARID2, KCNE2, KCNJ12, KDM8, KIT, KITLG, KLF1, KLF13, KLF3, KMT2A, KMT2E, LAMA4, LCN2, LDHA, LGMN, LIG1, LMO2, MAPRE3, MDM2, MDM4, MECOM, MIR144, MIR451A, MPI, MPL,
MPV17, MSI2, MTTP, MTUS1, MYB, MYO1C, MYO1E, MYSM1, NCOR1, NDUFS3, NFE2L2, NFKB1, NLRP3, NPR3, NSUN2, OSMR, PBX1, PEDS1, PFDN1, PGM3, PICALM, PIK3C2A, PKLR, PLA2G4A, PLCD1,
POLG, PPP1R15B, PRF1, PRKAA1, PRKAB1, PRKAG1, PRKCD, PRKDC, PRKG1, PTPN2, RAB27A, RANBP10, RAPGEF2, RASSF2, RB1, RETREG3, RIC1, RPL27A, RUNX1, RXFP2, SACK1G, SCARF2, SENP1, SGPL1, SIN3B,
SIPA1, SLC11A2, SLC19A2, SLC20A1, SLC38A10, SLC40A1, SLC4A1, SLC7A1, SLX4, SOCS3, SOD1, SPI1, SPTA1, SPTB, SRSF4, STEAP3, STX11, SYTL1, TCHP, TET2, TF, TFRC, TGM2, TIPARP, TMOD3,
TMPRSS6, TNRC6A, TP53, TPO, TSPAN33, TTC7A, TTLL1, TUSC2, TWSG1, USP3, USP38, VHL, XBP1, ZFP36L2, ZFPM1

Link: http://www.informatics.jax.org/searches/Phat.cgi?id=MP:0001586
